Organism: Caenorhabditis elegans
Source: Alliance of Genome Resources disease annotations
Evidence codes: IEA electronic annotation

Associated genes (4):
- cki-1 (Cyclin-dependent kinase inhibitor 1): implicated via orthology, IEA based on Cdkn1b (Rno)
- mxl-1 (Max-like protein 1): implicated via orthology, IEA based on MAX (Hsa)
- mxl-3 (Protein mxl-3): implicated via orthology, IEA based on MAX (Hsa)
- cki-2 (Cyclin-dependent kinase inhibitor domain-containing protein): implicated via orthology, IEA based on Cdkn1b (Rno)

Further genes annotated to more specific terms (1):
- let-756 (Protein let-756)

Disease: multiple endocrine neoplasia
A syndrome that is characterized by tumors in at least two endocrine glands.
Identifier: DOID:3125
Synonyms: ENDOCRINE NEOPLASIA; familial endocrine adenomatoses; familial endocrine adenomatosis; multiple endocrine adenomatoses; multiple endocrine adenomatosis; multiple endocrine adenopathies
Parent terms: is a Multiple Primary Neoplasms; is a Hereditary Neoplastic Syndromes; is a Endocrine Gland Neoplasms
Child terms with annotated genes: multiple endocrine neoplasia type 4 (2); multiple endocrine neoplasia type 1 (1)
